cellular response to thapsigargin
Homo sapiens, miEAA, miRPathDB GO Biological process mature

microRNAs (1):
hsa-miR-21-5p
